Relations of Homo sapiens FGFRL1 in MSigDB transcription factor motif sets, through Pathway Commons

FGFRL1 has its expression controlled by MAZ; SRF; TCF3.